# GOBP_INOSITOL_TRISPHOSPHATE_METABOLIC_PROCESS

Organism: Homo sapiens
Source: MSigDB 2026.2.Hs, GO biological process

inositol trisphosphate metabolic process

Members (10):
GPER1, IPMK, ITPK1, ITPKB, LHCGR, NTSR1, P2RY1, P2RY6, PLCB1, SCP2

Exact source: GO:0032957
